cone dystrophy with supernormal rod responses
Xenopus tropicalis, Alliance of Genome Resources disease annotations

A cone dystrophy that is characterized by onset in the first or second decade of life of very marked photophobia, myopia, reduced color vision along the red-green axis with relatively preserved tritan discrimination, and central scotomata with peripheral widespread sensitivity loss predominating in the superior visual field and that has material basis in homozygous or compound heterozygous mutation in the KCNV2 gene on chromosome 9p24.

Identifier: DOID:0081022
Synonyms: CDSRR; cone dystrophy with night blindness and supernormal rod responses, KCNV2-related; cone dystrophy with supernormal rod electroretinogram; KCNV2-related condition; KCNV2-RELATED DISORDERS; RCD3B
Parent terms: is a autosomal recessive disease; is a cone dystrophy
Evidence codes: IEA electronic annotation

Associated genes (1):
- kcnv2 (potassium channel, voltage gated modifier subfamily V, member 2): implicated via orthology, IEA based on KCNV2 (Hsa)
